# schlank

Organism: Drosophila melanogaster
Source: TFLink, small- and large-scale evidence

Targets (6):
amon, Hrd3, Nup37, ph-p, PTPMT1, RpS27
